# NONHSAG022280

Organism: Homo sapiens
Source: miEAA, NPInter mature

microRNAs (11):
hsa-miR-216a-3p, hsa-miR-6866-3p, hsa-miR-30b-3p, hsa-miR-410-3p, hsa-miR-188-3p, hsa-miR-132-3p, hsa-miR-27b-3p, hsa-miR-613, hsa-miR-3681-3p, hsa-miR-340-5p, hsa-miR-144-3p
